# phenazopyridine

Organism: Homo sapiens
Source: Probes & Drugs

Targets (4):
- RORC (RAR related orphan receptor C): biochemical pActivity 4.9
- MAPT (microtubule associated protein tau): biochemical pActivity 4.7
- AMPC: biochemical pActivity 5.5
- KDM4E (lysine demethylase 4E): biochemical pActivity 5.3
